L-365260
Homo sapiens, Probes & Drugs

Targets (6):
- CCKAR (cholecystokinin A receptor): biochemical pActivity 6.55; cellular pActivity 6.78
- CCKBR (cholecystokinin B receptor): antagonist; biochemical pActivity 8.7; cellular pActivity 8.11
- DRD1 (dopamine receptor D1): biochemical pActivity 5.52
- HTR2A (5-hydroxytryptamine receptor 2A): biochemical pActivity 5.67
- HTR2B (5-hydroxytryptamine receptor 2B): biochemical pActivity 5.21
- KCNH2 (potassium voltage-gated channel subfamily H member 2): biochemical pActivity 5.3; cellular pActivity 5.3
